# Severe myopia-generalized joint laxity-short stature syndrome ORPHA:527450

Organism: Homo sapiens
Source: Enrichr library Orphanet Augmented 2021
Set type: genes associated with a disease
Resource: http://www.orphadata.org/

Genes (101):
- ADNP2 (ADNP homeobox 2)
- ADO (2-aminoethanethiol dioxygenase)
- ANKRD18EP (ankyrin repeat domain 18E, pseudogene)
- AP4E1 (adaptor related protein complex 4 subunit epsilon 1)
- ARL5B (ARF like GTPase 5B)
- ATXN1L (ataxin 1 like)
- BCLAF1 (BCL2 associated transcription factor 1)
- C6orf120 (chromosome 6 open reading frame 120)
- CAMSAP1 (calmodulin regulated spectrin associated protein 1)
- CCNT1 (cyclin T1)
- CDV3 (CDV3 homolog)
- CRNKL1 (crooked neck pre-mRNA splicing factor 1)
- DDX3X (DEAD-box helicase 3 X-linked)
- DHX9 (DExH-box helicase 9)
- DNAJC27 (DnaJ heat shock protein family (Hsp40) member C27)
- EIF5 (eukaryotic translation initiation factor 5)
- EPC2 (enhancer of polycomb 2)
- ETF1 (eukaryotic translation termination factor 1)
- EXOC8 (exocyst complex component 8)
- FAF2 (Fas associated factor family member 2)
- FAM168A (family with sequence similarity 168 member A)
- FAM168B (family with sequence similarity 168 member B)
- FAM199X (family with sequence similarity 199, X-linked)
- FAM220A (family with sequence similarity 220 member A)
- FBXO28 (F-box protein 28)
- FBXO30 (F-box protein 30)
- FBXO45 (F-box protein 45)
- FEM1B (fem-1 homolog B)
- GTF3C4 (general transcription factor IIIC subunit 4)
- GZF1 (GDNF inducible zinc finger protein 1)
- HAPSTR1 (HUWE1 associated protein modifying stress responses)
- HSPA13 (heat shock protein family A (Hsp70) member 13)
- ICE1 (interactor of little elongation complex ELL subunit 1)
- KLHL11 (kelch like family member 11)
- KLHL15 (kelch like family member 15)
- LEMD3 (LEM domain containing 3)
- LSM14B (LSM family member 14B)
- MIER3 (MIER family member 3)
- MKRN2 (makorin ring finger protein 2)
- MRPS31P4 (mitochondrial ribosomal protein S31 pseudogene 4)
- MSANTD4 (Myb/SANT DNA binding domain containing 4 with coiled-coils)
- MTMR6 (myotubularin related protein 6)
- NAA30 (N-alpha-acetyltransferase 30, NatC catalytic subunit)
- NANP (N-acetylneuraminic acid phosphatase)
- NFYA (nuclear transcription factor Y subunit alpha)
- NKRF (NFKB repressing factor)
- NUFIP2 (nuclear FMR1 interacting protein 2)
- NUP153 (nucleoporin 153)
- NUP58 (nucleoporin 58)
- OTUD6B (OTU deubiquitinase 6B)
- OXSR1 (oxidative stress responsive kinase 1)
- PAQR3 (progestin and adipoQ receptor family member 3)
- POLR3F (RNA polymerase III subunit F)
- PPP1R15B (protein phosphatase 1 regulatory subunit 15B)
- PPP4R2 (protein phosphatase 4 regulatory subunit 2)
- PRMT9 (protein arginine methyltransferase 9)
- PRPS1P2 (phosphoribosyl pyrophosphate synthetase 1 pseudogene 2)
- PURB (purine rich element binding protein B)
- RAB11FIP2 (RAB11 family interacting protein 2)
- RABEP1 (rabaptin, RAB GTPase binding effector protein 1)
- RANBP6 (RAN binding protein 6)
- RBAK (RB associated KRAB zinc finger)
- RBM12 (RNA binding motif protein 12)
- RBM27 (RNA binding motif protein 27)
- RLF (RLF zinc finger)
- RLIM (ring finger protein, LIM domain interacting)
- RNF139 (ring finger protein 139)
- RNMT (RNA guanine-7 methyltransferase)
- RRN3 (RNA polymerase I transcription factor RRN3)
- SCAF8 (SR-related CTD associated factor 8)
- SMG8 (SMG8 nonsense mediated mRNA decay factor)
- SMIM13 (small integral membrane protein 13)
- SPRTN (SprT-like N-terminal domain)
- SPTY2D1 (SPT2 chromatin protein domain containing 1)
- TAF5L (TATA-box binding protein associated factor 5 like)
- TLK2 (tousled like kinase 2)
- TOPBP1 (DNA topoisomerase II binding protein 1)
- UBQLN1 (ubiquilin 1)
- USPL1 (ubiquitin specific peptidase like 1)
- WDR47 (WD repeat domain 47)
- YTHDF1 (YTH N6-methyladenosine RNA binding protein F1)
- YTHDF3 (YTH N6-methyladenosine RNA binding protein F3)
- YWHAG (tyrosine 3-monooxygenase/tryptophan 5-monooxygenase activation protein gamma)
- ZBED4 (zinc finger BED-type containing 4)
- ZBTB11 (zinc finger and BTB domain containing 11)
- ZBTB21 (zinc finger and BTB domain containing 21)
- ZBTB33 (zinc finger and BTB domain containing 33)
- ZBTB39 (zinc finger and BTB domain containing 39)
- ZBTB5 (zinc finger and BTB domain containing 5)
- ZBTB6 (zinc finger and BTB domain containing 6)
- ZFP1 (ZFP1 zinc finger protein)
- ZFP91 (ZFP91 zinc finger protein, atypical E3 ubiquitin ligase)
- ZKSCAN2 (zinc finger with KRAB and SCAN domains 2)
- ZNF12 (zinc finger protein 12)
- ZNF184 (zinc finger protein 184)
- ZNF263 (zinc finger protein 263)
- ZNF281 (zinc finger protein 281)
- ZNF398 (zinc finger protein 398)
- ZNF45 (zinc finger protein 45)
- ZNF510 (zinc finger protein 510)
- ZNF805 (zinc finger protein 805)
